Organism: Schizosaccharomyces pombe
Source: PomBase single-locus phenotype annotations

Genes whose perturbation gives this phenotype (9):
- sty1 (mitogen-activated protein kinase Sty1): sty1delta (deletion, Substance quantification) PMID:33225241
- prr1 (stress-responsive DNA-binding transcription factor Prr1): prr1delta (deletion, Western blot assay) PMID:22344694
- ssa2 (heat shock protein Ssa2): ssa2delta (deletion, Substance quantification) PMID:33225241
- pap1 (DNA-binding transcription factor, oxidative stress-responsive Pap1/Caf3): pap1delta (deletion, Substance quantification) PMID:33225241
- atf1 (Atf-CREB family transcription factor Atf1): atf1delta (deletion, Substance quantification) PMID:33225241
- hsp104 (heat shock protein Hsp104): hsp104delta (deletion, Substance quantification) PMID:33225241
- ctt1 (catalase A): ctt1delta (deletion, Substance quantification) PMID:33225241
- fxn1 (frataxin): fxn1delta (deletion, Substance quantification) PMID:23115244
- ssa1 (heat shock protein Ssa1): ssa1delta (deletion, Substance quantification) PMID:33225241

Phenotype: normal protein oxidation during vegetative growth
A cellular process phenotype observed in the vegetative growth phase of the life cycle in which protein oxidation is normal (i.e. indistinguishable from wild type).
Identifier: FYPO:0002013
Synonyms: normal protein/peptide oxidation during vegetative growth
Parent terms: is a normal protein modification during vegetative growth
